Pathway: BCR
Species: Mus musculus
Database: NetPath, Enrichment Map gene sets
Note: members projected from human orthologs

Genes (97):
Akt1 Atf2 Bank1 Bax Bcar1 Bcl10 Bcl6 Blnk Btk Btla Card11 Casp7 Casp9 Ccl4 Cd22 Cd72 Cd79a Cd79b Cdk2 Cdk7 Chst15 Chuk Creb1 Crk Crkl
Ctnnb1 Dok1 Eif4ebp1 Elk1 Fcgr2b Fos Fosb Foxo3 Fyn Grb2 Gsk3a Gsk3b Gtf2i Hck Hcls1 Hnrnpk Ikbkb Itk Itpr1 Itpr2 Jun Junb Lat2 Lck Lyn
Malt1 Map4k1 Mapk1 Mapk14 Mapkapk2 Nck1 Nedd9 Nfatc2 Nfatc3 Pdpk1 Pik3cg Pik3r2 Pip4k2a Pip4k2b Pip4k2c Pip5k1a Pip5k1b Pip5k1c Plcg1 Plekha1 Plekha2 Prkcb Prkcd Prkcq Prkd1
Ptk2 Ptpn18 Ptpn6 Rapgef1 Rasa1 Rasgrp3 Rb1 Rela Rps6ka1 Sh2b2 Sh3bp2 Shc1 Sla2 Sos1 Sos2 Stap1 Stat1 Stat3 Tcl1 Tec Vav1 Zap70
